Organism: Homo sapiens
Source: Harmonizome dataset COSMIC Cell Line Gene Mutation Profiles
Set type: cell line
Association: gene-cell line associations by mutation of gene in cell line
Measurement: gene mutation by data aggregation

Genes (334):
AASS, ABCA4, ABR, ACP6, ACTA2, ADGRB1, ADGRB3, ADGRV1, AGO4, AK9, AMER3, ANK3, ANKRD27, ANKRD29, ANO1, AP2A1, APC, AQP5, ARHGAP15, ARHGAP17, ARHGEF40, ARHGEF7, ARSH, ASTN1, ATF2,
ATM, ATXN10, BAG6, BCKDHA, BCLAF1, BEX4, BHLHE22, BLVRA, BMPER, BRAT1, BTBD3, C8B, CAB39, CACNA1B, CALCOCO1, CBLB, CCDC160, CD84, CDH12, CDHR2, CDK1, CDK5R2, CELA1, CEP131, CFHR1,
CHDH, CIBAR2, CKAP2, CLCNKA, CLSTN2, CLUH, CMTM4, CNGB1, CNTRL, COCH, COL4A3, COL5A3, COL7A1, COMMD8, COQ4, CPSF4L, CRACR2A, CRHR1, CSK, CYP2E1, CYS1, CYYR1, DAAM1, DCUN1D4, DHX15,
DIAPH3, DIDO1, DNM2, DSG1, DUS2, DYNC1I2, ECM2, EEF1AKMT2, EHMT1, EIF4G3, EPB41L4A, EPHB4, EPS8, ESRP1, ESRP2, EXTL1, FAM120B, FAM86C1P, FANCF, FARP1, FASN, FBXO24, FBXO48, FGD5, FGFR4,
FHAD1, FLG, FNDC1, FRG2C, FRMD6, GART, GDA, GDE1, GDF6, GDI1, GGT1, GK2, GLI3, GOPC, GPAT3, GPC1, GPNMB, GPR156, GTF2F1, GTF3C5, H2BC21, HCLS1, HDAC6, HFM1, HGD,
HIRA, HK3, HLA-C, HMGCL, HOXA13, HOXD13, HPS3, HRG, HSD17B4, HTR3A, HYDIN, ICA1, IFIT1B, IGFN1, ITGB1, KCNJ4, KIAA1671, KIF1A, KIF21B, KIF7, KIN, KLF8, KMO, KRI1, KRT6A,
KRT6C, KRT75, LAG3, LEFTY1, LGR4, LILRB1, LMO7, LRFN5, LRP2, LRP3, LRRC63, LRRC7, LRRTM4, LUZP1, MAFA, MAN2A1, MAP2K3, MAP3K3, MAP4, MAP7, MCC, MCM3AP, MED26, MFAP1, MMADHC,
MMP16, MORC2, MRPL38, MTHFSD, MUC20, MUC4, MVK, MYH15, MYH7, MYOC, MYT1L, NALCN, NBPF3, NCOA4, NEB, NECTIN4, NENF, NFE2L3, NIBAN2, NSD1, NUP214, OBSCN, OGFOD1, OPTN, OR10K1,
OR2C1, OR4C3, OR52A1, OSTM1, PARP12, PCDH17, PCDH19, PCDHA13, PCDHB15, PCDHB5, PCNX3, PDE1C, PFAS, PHACTR2, PI4KA, PIAS1, PITRM1, PKD1L2, PLCE1, PLXNB1, POFUT1, POM121, POT1, PPEF1, PPFIBP2,
PPP1R3A, PREX1, PTCHD1, PTPRB, RFWD3, RFX4, RGS22, RIC1, RIMS2, ROPN1B, ROS1, RP1, RPL3, RTL3, RTN4, RTN4RL1, SACS, SAMD9, SAMD9L, SBF1, SCAF4, SDK1, SDK2, SEMG1, SERPINA1,
SERPINB10, SETD5, SGSM1, SH2D3C, SHROOM4, SLC16A5, SLC22A12, SLC30A9, SLC35B3, SLC35F4, SLC39A5, SLC4A11, SLC6A13, SLC6A18, SLC7A9, SLCO4C1, SMARCA4, SMYD3, SP140, SPPL2A, SPRED2, SPTBN2, SPTBN4, SRGAP2, SSTR5,
STAB1, STARD4, STRN4, SULT1B1, SUMO3, SUPT6H, SYNPO, SYNPO2L, TCHH, TCHP, TEKT2, THSD7A, TIMD4, TIPARP, TJP2, TMC8, TMEM63A, TMPRSS15, TNKS2, TNP2, TP53, TPCN2, TPR, TPTE2, TPX2,
TRAF3, TRIM32, TRIP11, TRPM3, TRPV3, TSPYL1, TTF2, TTLL3, TTN, TUB, TXNL4B, ULBP3, UNC13C, VDR, VN1R4, VPS13B, VPS8, XPNPEP1, XPOT, ZBTB49, ZDHHC16, ZFP2, ZNF10, ZNF185, ZNF276,
ZNF331, ZNF337, ZNF341, ZNF483, ZNF493, ZNF528, ZNF550, ZNF85, ZNF99

Gene list: SW962
disease: carcinoma (vulva primary) (Cell Line Ontology, CLO_0009205)
